Organism: Homo sapiens
Source: Harmonizome dataset GO Molecular Function Annotations 2015
Set type: molecular function

Genes (19):
CPOX, HSPB6, CRYBA2, CRYGS, CRYGA, CRYGB, CRYBA4, BFSP2, LIM2, CRYBB2, CRYBB1, VIM, MIP, CRYBA1, CRYAB, BFSP1, CRYGC, CRYBB3, CRYGD

Gene list: structural constituent of eye lens
The action of a molecule that contributes to the structural integrity of the lens of an eye. (Gene Ontology, GO_0005212)
Link: http://amigo.geneontology.org/amigo/term/GO:0005212
